# Foxd3 (forkhead box D3)

Organism: Mus musculus
Source: TFLink, small-scale evidence

Targets (1):
- Grb2 (growth factor receptor bound protein 2): inferred by curator [TRRUST]; PMID 24116161, 29087512
